Drug targets in DrugBank (Homo sapiens), drug, status and target genes

Talbutal (approved, illicit): GABRA2, GABRA6, GABRA5, GABRA4, CHRNA7, GRIK2, GRIA2, GABRA1, CHRNA4, GABRA3, GABRG3
Thiopental (approved): GABRA2, GABRA6, GABRA5, GABRA4, CHRNA7, GRIK2, GRIA2, CHRM3, FAAH, GABRA1, CHRNA4, GABRA3
Zolpidem (approved): GABRA2, GABRG2, GABRA1, GABRA3, GABRG3
Zopiclone (approved): GABRA2, GABRA5, TSPO, GABRA1, GABRA3
gamma-Aminobutyric acid (approved): GABRA2, GABRA5, GABRG2, ITGA4, GABBR2, GABRB2, GATM, SLC6A1, SLC6A11, GABBR1, GABRA1, GABRA3
AZD-6280 (status not stated): GABRA3
Basmisanil (status not stated): GABRA5
Carisoprodol (approved): GABRA5, GABRG2, GABRB2, GABRA1, GABRA3
Ethchlorvynol (approved, illicit, withdrawn): GABRB2, GABRA1
Fospropofol (approved, illicit): GABRB3, GABRB2
Piperazine (approved): GABRB3
Gaboxadol (status not stated): GABRD
Brexanolone (approved): GABRG2, GABRB2, GABRA1, GABRG3, GABRD
Eltanolone (status not stated): GABRG2, GABRB2, GABRA1
Muscimol (status not stated): GABRG2, GABRB3, GABRA1
ZK-93423 (status not stated): GABRG2, GABRB2, GABRA1
AZD-3043 (status not stated): GABRG3
Mebutamate (approved): GABRG3
ORG-25435 (status not stated): GABRG3
Ocinaplon (status not stated): GABRG3
TPMPA (experimental): GABRR1, GABRR3, GABRR2
Tetramethylammonium (experimental): GALE
Uridine diphosphate glucose (experimental): GALE, GPR17, GLT6D1, GYG1
Glycocyamine (experimental): GAMT
4,6-Dideoxyglucose (experimental): GANAB, GAA, GANC
Anamorelin (status not stated): GANAB, GAA, GANC, GHSR
Duvoglustat (status not stated): GANAB, MGAM, GAA, MAN1B1, GANC
Miglitol (approved): GANAB, MGAM, GAA, GANC
Omigapil (status not stated): GAPDH
Thionicotinamide-Adenine-Dinucleotide (experimental): GAPDH
(+)-Rutamarin alcohol (experimental): GAPDHS
2'-Deoxy-2'-[(3,5-dimethoxybenzoyl)amino]-N-[(1R)-1,2,3,4-tetrahydro-1-naphthalenyl]adenosine (experimental): GAPDHS
N-naphthalen-1-ylmethyl-2'-[3,5-dimethoxybenzamido]-2'-deoxy-adenosine (experimental): GAPDHS
(10R)-10-formyl-5,8,10-trideazafolic acid (experimental): GART
10-formyl-5,8,10-trideazafolic acid (experimental): GART
Glycinamide Ribonucleotide (experimental): GART
N-({4-[(1R)-4-[(2R,4S,5S)-2,4-diamino-6-oxohexahydropyrimidin-5-yl]-1-(2,2,2-trifluoro-1,1-dihydroxyethyl)butyl]phenyl}carbonyl)-L-glutamic acid (experimental): GART
Pelitrexol (status not stated): GART
Oxetacaine (approved): GAST
Alpha-Aminobutyric Acid (experimental): GATM, EGF
